Disease: Small cell lung cancer recurrent
Species: Homo sapiens
Database: DisGeNET, all sources
UMLS: C0278727
Class: Neoplastic Process

Score below 0.1, mostly text-mined (10):
GRP, KIT, MGMT, PLK1, TP53, HDAC6, DLL3, CHPT1, DHDDS, DNER
